Disease: Increased muscle fatiguability
Species: Homo sapiens
Database: DisGeNET, all sources
UMLS: C4025573
Class: Finding

Score 0.1 to 0.3 (9):
JAG1, AMPD1, CAV3, SERPINA6, NTRK2, SPG7, STIM1, DMGDH, RRM2B
